microRNA set: osteoarthritis
Species: Mus musculus
Database: miEAA, MNDR mature

microRNAs (2):
- mmu-miR-140-5p
- mmu-miR-29a-3p
